# Emc1

Organism: Mus musculus
Source: miEAA, miRTarBase mature

microRNAs (5):
- mmu-miR-3082-5p
- mmu-miR-665-3p
- mmu-miR-706
- mmu-miR-742-3p
- mmu-miR-804
